Compound: PNU 96415E
Species: Homo sapiens
Database: Probes & Drugs

Targets (15):
- ADRA1A (adrenoceptor alpha 1A): biochemical pActivity 7.42
- ADRA1B (adrenoceptor alpha 1B): biochemical pActivity 7.42; cellular pActivity 7.42
- ADRA1D (adrenoceptor alpha 1D): biochemical pActivity 7.42; cellular pActivity 7.42
- ADRA2A (adrenoceptor alpha 2A): biochemical pActivity 6.74; cellular pActivity 6.85
- ADRA2B (adrenoceptor alpha 2B): biochemical pActivity 6.74; cellular pActivity 6.85
- ADRA2C (adrenoceptor alpha 2C): biochemical pActivity 6.74
- CHRM2 (cholinergic receptor muscarinic 2): biochemical pActivity 6.17
- DRD1 (dopamine receptor D1): biochemical pActivity 6.39; cellular pActivity 6.39
- DRD2 (dopamine receptor D2): biochemical pActivity 6.7; cellular pActivity 6.8
- DRD3 (dopamine receptor D3): biochemical pActivity 6.62; cellular pActivity 6.62
- DRD4 (dopamine receptor D4): biochemical pActivity 8.25; cellular pActivity 8.52
- HTR1A (5-hydroxytryptamine receptor 1A): biochemical pActivity 6.87; cellular pActivity 6.92
- HTR2A (5-hydroxytryptamine receptor 2A): biochemical pActivity 8.24
- HTR2B (5-hydroxytryptamine receptor 2B): cellular pActivity 7.16
- HTR2C (5-hydroxytryptamine receptor 2C): cellular pActivity 8.24
